Pathway: protein kinase A (PKA) signaling pathway
Species: Rattus norvegicus
Database: Rat Genome Database Pathway Ontology annotations
Description: Protein kinase A (PKA) signaling is a widely used intracellular pathway and the major route for channeling the cAMP signal. cAMP is regulated by adenylyl cyclases that produce it and phosphodiesterases that hydrolyze it. Compartmentalization of PKA signaling is mediated by the AKAP family of scaffold proteins that bring together the kinase, cAMP modulators and sometimes the targets.
Identifier: PW:0000543
Parent terms: is a signaling pathway involving second messengers; is a serine/threonine-specific kinase mediated signaling pathway
Evidence codes: IDA direct assay; IMP mutant phenotype; ISO sequence orthology

Genes annotated directly (49):
- Adcy1 (adenylate cyclase 1): ISO PMID:18948702
- Adcy10 (adenylate cyclase 10): ISO PMID:18948702
- Adcy2 (adenylate cyclase 2): ISO PMID:18948702
- Adcy3 (adenylate cyclase 3): ISO PMID:18948702
- Adcy4 (adenylate cyclase 4): ISO PMID:18948702
- Adcy5 (adenylate cyclase 5): ISO PMID:18948702
- Adcy6 (adenylate cyclase 6): IDA PMID:15579502; ISO PMID:18948702
- Adcy7 (adenylate cyclase 7): ISO PMID:18948702
- Adcy8 (adenylate cyclase 8): ISO PMID:18948702
- Adcy9 (adenylate cyclase 9): ISO PMID:18948702
- Akap1 (A-kinase anchoring protein 1): ISO PMID:14715913; ISO PMID:19319965
- Akap10 (A-kinase anchoring protein 10): ISO PMID:14715913; ISO PMID:19319965
- Akap11 (A-kinase anchoring protein 11): IMP PMID:18385542; ISO PMID:14715913; ISO PMID:19319965
- Akap12 (A-kinase anchoring protein 12): ISO PMID:14715913; ISO PMID:19319965
- Akap13 (A-kinase anchoring protein 13): ISO PMID:14715913; ISO PMID:19319965
- Akap14 (A-kinase anchoring protein 14): ISO PMID:14715913; ISO PMID:19319965
- Akap3 (A-kinase anchoring protein 3): ISO PMID:14715913; ISO PMID:19319965
- Akap4 (A-kinase anchoring protein 4): ISO PMID:14715913; ISO PMID:19319965
- Akap5 (A-kinase anchoring protein 5): ISO PMID:14715913; ISO PMID:19319965
- Akap6 (A-kinase anchoring protein 6): IMP PMID:11296225; ISO PMID:14715913; ISO PMID:19319965
- Akap7 (A-kinase anchoring protein 7): IMP PMID:17901878; ISO PMID:14715913; ISO PMID:19319965
- Akap8 (A-kinase anchoring protein 8): ISO PMID:14715913; ISO PMID:19319965
- Akap9 (A-kinase anchoring protein 9): ISO PMID:14715913; ISO PMID:19319965
- Crhr2 (corticotropin releasing hormone receptor 2): IMP PMID:15911134
- Ezr (ezrin): ISO PMID:14715913
- Glp1r (glucagon-like peptide 1 receptor): IMP PMID:10446905
- Palm2akap2 (PALM2 and AKAP2 fusion): ISO PMID:14715913; ISO PMID:19319965
- Pde10a (phosphodiesterase 10A): ISO PMID:17376027
- Pde11a (phosphodiesterase 11A): ISO PMID:17376027
- Pde1a (phosphodiesterase 1A): ISO PMID:17376027
- Pde1b (phosphodiesterase 1B): ISO PMID:17376027
- Pde1c (phosphodiesterase 1C): ISO PMID:17376027
- Pde2a (phosphodiesterase 2A): ISO PMID:17376027
- Pde3a (phosphodiesterase 3A): ISO PMID:17376027
- Pde3b (phosphodiesterase 3B): ISO PMID:17376027
- Pde4a (phosphodiesterase 4A): ISO PMID:17376027
- Pde4b (phosphodiesterase 4B): ISO PMID:17376027
- Pde4c (phosphodiesterase 4C): ISO PMID:17376027
- Pde4d (phosphodiesterase 4D): IMP PMID:11296225; ISO PMID:17376027
- Pde7a (phosphodiesterase 7A): ISO PMID:17376027
- Pde7b (phosphodiesterase 7B): ISO PMID:17376027
- Pde8a (phosphodiesterase 8A): ISO PMID:17376027
- Pde8b (phosphodiesterase 8B): ISO PMID:17376027
- Prkaca (protein kinase cAMP-activated catalytic subunit alpha): ISO PMID:14715913
- Prkacb (protein kinase cAMP-activated catalytic subunit beta): ISO PMID:14715913
- Prkar1a (protein kinase cAMP-dependent type I regulatory subunit alpha): ISO PMID:14715913
- Prkar1b (protein kinase cAMP-dependent type I regulatory subunit beta): ISO PMID:14715913
- Prkar2a (protein kinase cAMP-dependent type II regulatory subunit alpha): ISO PMID:14715913
- Prkar2b (protein kinase cAMP-dependent type II regulatory subunit beta): ISO PMID:14715913
